# MP:0004333 abnormal utricular macula morphology

Organism: Mus musculus
Source: Enrichr library MGI Mammalian Phenotype 2017
Set type: genes associated with a phenotype

Genes (9):
- Myo15a (myosin XVA)
- Ush1g (USH1 protein network component sans)
- Atf2 (activating transcription factor 2)
- Tbx10 (T-box 10)
- Marveld2 (MARVEL (membrane-associating) domain containing 2)
- Espn (espin)
- Srrm4 (serine/arginine repetitive matrix 4)
- Ntrk2 (neurotrophic tyrosine kinase, receptor, type 2)
- Dlx5 (distal-less homeobox 5)
